Disease: brain glioblastoma multiforme
Species: Mus musculus
Database: Alliance of Genome Resources disease annotations
Description: A brain glioma that has material basis in abnormally proliferating cells derives from glial cells, has symptom seizure, headaches, nausea and vomiting, memory loss, changes to personality, mood or concentration; and localized neurological problems.
Identifier: DOID:3073
Synonyms: brain glioblastoma; glioblastoma multiforme of brain
Parent terms: is a brain glioma; is a glioblastoma
Evidence codes: IEA electronic annotation

Associated genes (5):
- Eef2 (eukaryotic translation elongation factor 2): marker via orthology, IEA based on EEF2 (Hsa)
- Lrrc32 (leucine rich repeat containing 32): implicated via orthology, IEA based on LRRC32 (Hsa)
- Mir139 (microRNA 139): marker via orthology, IEA based on MIR139 (Hsa)
- Ncam1 (neural cell adhesion molecule 1): marker via orthology, IEA based on NCAM1 (Hsa)
- Sufu (SUFU negative regulator of hedgehog signaling): marker via orthology, IEA based on SUFU (Hsa), Sufu (Rno)
